Gene list: PMC7393869-12974 2020 1898 MOESM4 ESM.xlsx-Acute Injury UP-Genes
Species: Homo sapiens
Database: Enrichr library Rummagene signatures
Study: PMC7393869
Set type: gene sets mined from supplementary tables of open-access papers
Resource: https://rummagene.com/

Labelled up (110):
- ADIPOR1 (adiponectin receptor 1)
- ANKRD49 (ankyrin repeat domain 49)
- ANXA5 (annexin A5)
- ARL4C (ARF like GTPase 4C)
- ARRDC4 (arrestin domain containing 4)
- ATP11A (ATPase phospholipid transporting 11A)
- AXL (AXL receptor tyrosine kinase)
- BCL10 (BCL10 immune signaling adaptor)
- CALU (calumenin)
- CARS1 (cysteinyl-tRNA synthetase 1)
- CCNG1 (cyclin G1)
- CCT2 (chaperonin containing TCP1 subunit 2)
- CCT4 (chaperonin containing TCP1 subunit 4)
- CD63 (CD63 molecule)
- CDC42 (cell division cycle 42)
- CDC42SE1 (CDC42 small effector 1)
- CDK4 (cyclin dependent kinase 4)
- CFL1 (cofilin 1)
- CHMP7 (charged multivesicular body protein 7)
- CPD (carboxypeptidase D)
- CTSA (cathepsin A)
- CYBRD1 (cytochrome b reductase 1)
- DDOST (dolichyl-diphosphooligosaccharide--protein glycosyltransferase non-catalytic subunit)
- DEDD (death effector domain containing)
- DNAJC14 (DnaJ heat shock protein family (Hsp40) member C14)
- DNTTIP2 (deoxynucleotidyltransferase terminal interacting protein 2)
- DPH2 (diphthamide biosynthesis 2)
- DPH5 (diphthamide biosynthesis 5)
- EEF1E1 (eukaryotic translation elongation factor 1 epsilon 1)
- EIF2B2 (eukaryotic translation initiation factor 2B subunit beta)
- EIF2B3 (eukaryotic translation initiation factor 2B subunit gamma)
- ENOX2 (ecto-NOX disulfide-thiol exchanger 2)
- ESD (esterase D)
- FARSB (phenylalanyl-tRNA synthetase subunit beta)
- FYN (FYN proto-oncogene, Src family tyrosine kinase)
- GABARAP (GABA type A receptor-associated protein)
- GABPA (GA binding protein transcription factor subunit alpha)
- GALNT2 (polypeptide N-acetylgalactosaminyltransferase 2)
- GBA1 (glucosylceramidase beta 1)
- GFPT2 (glutamine--fructose-6-phosphate transaminase 2)
- GSS (glutathione synthetase)
- HAT1 (histone acetyltransferase 1)
- HINT1 (histidine triad nucleotide binding protein 1)
- IARS1 (isoleucyl-tRNA synthetase 1)
- IBTK (inhibitor of Bruton tyrosine kinase)
- IL33 (interleukin 33)
- IMP4 (IMP U3 small nucleolar ribonucleoprotein 4)
- INTS7 (integrator complex subunit 7)
- IPO5 (importin 5)
- KARS1 (lysyl-tRNA synthetase 1)
- LAMP2 (lysosome associated membrane protein 2)
- LAP3 (leucine aminopeptidase 3)
- LGALS8 (galectin 8)
- LRRC41 (leucine rich repeat containing 41)
- LRRC58 (leucine rich repeat containing 58)
- LRRC59 (leucine rich repeat containing 59)
- LSG1 (large 60S subunit nuclear export GTPase 1)
- LSM4 (LSM4 homolog, U6 small nuclear RNA and mRNA degradation associated)
- LYN (LYN proto-oncogene, Src family tyrosine kinase)
- MCFD2 (multiple coagulation factor deficiency 2, ER cargo receptor complex subunit)
- MFSD1 (major facilitator superfamily domain containing 1)
- MTMR9 (myotubularin related protein 9)
- MYCBP (MYC binding protein)
- NEDD1 (NEDD1 gamma-tubulin ring complex targeting factor)
- NFE2L2 (NFE2 like bZIP transcription factor 2)
- NIPSNAP3A (nipsnap homolog 3A)
- NIPSNAP3B (nipsnap homolog 3B)
- NLN (neurolysin)
- NOL11 (nucleolar protein 11)
- OTUD6B (OTU deubiquitinase 6B)
- OTUD7B (OTU deubiquitinase 7B)
- PACC1 (proton activated chloride channel 1)
- PEX12 (peroxisomal biogenesis factor 12)
- PIH1D1 (PIH1 domain containing 1)
- PLIN2 (perilipin 2)
- POLD4 (DNA polymerase delta 4, accessory subunit)
- PPP1R1A (protein phosphatase 1 regulatory inhibitor subunit 1A)
- PPP4C (protein phosphatase 4 catalytic subunit)
- PPP6C (protein phosphatase 6 catalytic subunit)
- PRRC1 (proline rich coiled-coil 1)
- PSMD11 (proteasome 26S subunit, non-ATPase 11)
- PSMD2 (proteasome 26S subunit ubiquitin receptor, non-ATPase 2)
- PSMD9 (proteasome 26S subunit, non-ATPase 9)
- PUS7L (pseudouridine synthase 7 like)
- RALB (RAS like proto-oncogene B)
- RELA (RELA proto-oncogene, NF-kB subunit)
- RER1 (retention in endoplasmic reticulum sorting receptor 1)
- REXO2 (RNA exonuclease 2)
- RNF141 (ring finger protein 141)
- RNF4 (ring finger protein 4)
- SCAMP4 (secretory carrier membrane protein 4)
- SGCB (sarcoglycan beta)
- SGPL1 (sphingosine-1-phosphate lyase 1)
- SLC41A2 (solute carrier family 41 member 2)
- SLC44A3 (solute carrier family 44 member 3)
- SNAP23 (synaptosome associated protein 23)
- SNX10 (sorting nexin 10)
- SNX33 (sorting nexin 33)
- SSR3 (signal sequence receptor subunit 3)
- TFG (trafficking from ER to golgi regulator)
- TMEM176B (transmembrane protein 176B)
- TMEM65 (transmembrane protein 65)
- TOR1AIP2 (torsin 1A interacting protein 2)
- TRIM21 (tripartite motif containing 21)
- UBE2F (ubiquitin conjugating enzyme E2 F (putative))
- USP14 (ubiquitin specific peptidase 14)
- WDSUB1 (WD repeat, sterile alpha motif and U-box domain containing 1)
- XRCC6 (X-ray repair cross complementing 6)
- YKT6 (YKT6 vesicular SNARE protein)
- YWHAZ (tyrosine 3-monooxygenase/tryptophan 5-monooxygenase activation protein zeta)
